Disease: encephalopathy due to hydroxykynureninuria
Species: Homo sapiens
Database: GenCC gene-disease validity submissions
Identifier: MONDO:0009372

Genes (1):
- KYNU (kynureninase): limited (autosomal recessive, Ambry Genetics); strong (autosomal recessive, Labcorp Genetics (formerly Invitae)) PMID:17334708 PMID:28792876; supportive (autosomal recessive, Orphanet) PMID:17334708; strong (autosomal recessive, PanelApp Australia) PMID:17334708 PMID:28792876
